DCN (Homo sapiens): relations recorded in MSigDB transcription factor motif sets

DCN has its expression controlled by CEBPA; CEBPB; FOXC1; FOXF2; FOXO4; GATA1; HNF4A; JUN [PMID 8798756]; LEF1; PAX4; PDX1; POU2F1; POU3F2; TCF3; VSX1.